# RAD21 CH12.LX mm9

Organism: Mus musculus
Source: Enrichr library ENCODE TF ChIP-seq 2015
Set type: target genes near binding peaks of a transcription factor in ChIP experiments
Resource: http://genome.ucsc.edu/ENCODE/downloads.html

Genes (1999):
1110059E24Rik, 1300002E11Rik, 1700007F19Rik, 1700007L15Rik, 1700009C05Rik, 1700010I14Rik, 1700016L04Rik, 1700020M21Rik, 1700025N23Rik, 1700027J07Rik, 1700028I16Rik, 1700028K03Rik, 1700030J22Rik, 1700034H15Rik, 1700037C18Rik, 1700045H11Rik, 1700051A21Rik, 1700061I17Rik, 1700064M15Rik, 1700069L16Rik, 1700084E18Rik, 1700096K18Rik, 1700123O20Rik, 1810062G17Rik, 2010204K13Rik,
2210408F21Rik, 2210408I21Rik, 2210417A02Rik, 2300009A05Rik, 2310001K24Rik, 2310010J17Rik, 2310015A10Rik, 2310016D03Rik, 2310069B03Rik, 2410004B18Rik, 2410124H12Rik, 2610005L07Rik, 2700099C18Rik, 2810001G20Rik, 2810403D21Rik, 2900005J15Rik, 2900060B14Rik, 3110040N11Rik, 3300005D01Rik, 4632415L05Rik, 4833418N02Rik, 4930405A21Rik, 4930405D11Rik, 4930407I10Rik, 4930432J09Rik,
4930465K10Rik, 4930473A02Rik, 4930481A15Rik, 4930513O06Rik, 4930542C21Rik, 4930556M19Rik, 4930594C11Rik, 4931440P22Rik, 4933406I18Rik, 4933433G15Rik, 4933436E23Rik, 5430405H02Rik, 5530601H04Rik, 5730405O15Rik, 5730416F02Rik, 5730420D15Rik, 5830428M24Rik, 6820431F20Rik, 9030404E10Rik, 9330133O14Rik, 9530082P21Rik, 9930014A18Rik, A230108P19Rik, A330048O09Rik, A430093F15Rik,
A630001G21Rik, A630072M18Rik, A630089N07Rik, A930003A15Rik, A930005H10Rik, AA387883, AA414768, AA543186, AA987161, Aagab, Abca1, Abca2, Abca8b, Abcb4, Abcc10, Abcg1, Abhd11os, Abhd12, Abhd14b, Abhd16a, Abhd18, Abhd6, Abi1, Ablim3, Abtb1,
Abtb3, Acads, Acadvl, Acbd4, Acot2, Acot9, Acsf3, Acsl6, Adamts17, Adamts7, Adamtsl5, Adap1, Adat2, Adck5, Adora2a, Adpgk, Adprh, Adprhl1, Adprs, Afap1l2, Aff3, Agfg1, Agfg2, Ago3, Ago4,
Agpat1, Agpat4, Agxt, Ahctf1, Ahcyl1, Ahdc1, AI413582, AI480653, AI506816, Aif1l, Aip, Aire, Airn, Ajm1, Akr1b1, Alcam, Aldh7a1, Alg5, Alkbh2, Alkbh7, Alpl, Alyref2, Amdhd1, Amigo2, Amigo3,
Amz2, Ank, Ank3, Ankle1, Ankrd33b, Ankrd35, Ankrd37, Ankrd39, Ankrd52, Ankrd6, Ankrd68, Ano6, Antxr1, Antxr2, Anxa5, Aox3, Ap1ar, Ap1g2, Ap1s2, Ap4b1, Ap4e1, Ap5s1, Apbb1ip, Apcs, Api5,
Apol7a, App, Aprt, Aqr, Por, Arhgap19, Arhgap20, Arhgap26, Arhgap39, Arhgef3, Arid1b, Arl15, Arl5c, Arl8b, Armc5, Armcx1, Arpc3, Arvcf, Asap3, Asb3, Asb6, Asf1a, Asnsd1, Asph, Ass1,
Atad2b, Atf3, Atg10, Atg16l1, Atg16l2, Atg4a, Atl1, Atl2, Atmin, Atp11b, Atp1a1, Atp2a3, Atp5mc2, Atp6v0d1, Atp8b3, Atp8b5, Atxn1l, Atxn2l, Atxn3, Atxn7l2, Auh, AW046200, AW495222, Axin1, Axin2,
B230217C12Rik, B230319C09Rik, B3galnt1, B3glct, B4galnt1, B4galt6, B9d1, Babam2, Bace2, Bach1, Bahd1, Bak1, Bambi-ps1, Bank1, Batf3, Baz2a, Baz2b, BC003331, BC004004, BC026585, BC028528, BC030867, BC065397, Bcar3, Bcl2l11,
Bcl2l13, Bcl7c, Bcl9, Bclaf3, Bcor, Bdh2, Becn1, Bend6, Bhlhb9, Bhlhe40, Bicdl2, Bid, Birc3, Birc6, Blk, Bod1l, Bola3, Brd2, Brwd3, Bscl2, Bst2, Btc, Btg1, Btg2, C030006K11Rik,
C1ql3, C1ra, C1rb, C1rl, C1s1, C1s2, C2cd2, C5ar1, C7, Ca13, Cab39, Cab39l, Cacnb2, Cad, Cage1, Calhm5, Calm1, Calm2, Caly, Camk1d, Capn1, Capn2, Card11, Carhsp1, Carinh,
Carm1, Castor2, Catip, Catsper2, Catsper4, Cavin2, Cblb, Ccbe1, Ccdc110, Ccdc117, Ccdc121, Ccdc122, Ccdc126, Ccdc142, Ccdc17, Ccdc177, Ccdc88c, Ccdc91, Ccl20, Ccn4, Ccnd1, Ccnj, Ccr1, Ccr7, Cd164,
Cd24a, Cd28, Cd40, Cd47, Cd52, Cd53, Cd55, Cd70, Cd81, Cd83, Cd86, Cd99l2, Cdc42ep2, Cdc42ep4, Cdh22, Cdk14, Cdk17, Cdk5rap3, Cds2, Ceacam1, Ceacam2, Cebpb, Celf1, Celf5, Cemip2,
Cenpi, Cenps, Cep72, Cep83os, Cep95, Cept1, Cerk, Cers3, Cfap276, Cfap299, Cfap43, Cfap46, Cfap74, Cgref1, Chaf1b, Chd1l, Chd7, Chd9, Chek2, Chit1, Chmp1a, Chmp1b2, Chmp6, Chrna10, Chst11,
Chst14, Ciao3, Cimip5, Ciz1, Ckap2l, Clasp2, Clcn3, Clcn4, Cldn1, Cldn4, Clec2d, Clec2h, Clic4, Clip2, Cln3, Cln5, Clu, Clybl, Cmc1, Cmip, CML3, Cmtm3, Cmtm8, Cnep1r1, Cnnm4,
Ccr4, Cntnap1, Coa6, Coasy, Coil, Col27a1, Col6a2, Comtd1, Copg1, Coprs, Coro2b, Cox10, Cox14, Cox15, Cox7a2l, Coxfa4l3, Cpne2, Cpne4, Cpq, Cpsf1, Cpt2, Cptp, Cr1l, Crbn, Creb1,
Creb5, Crebbp, Crebrf, Crim1, Crlf3, Crls1, Crocc, Crtap, Cryz, Csf1, Csf2rb2, Cstad, Ctsa, Ctsc, Ctss, Ctu2, Ctxn3, Cuedc1, Cuedc2, Cul4a, Cul5, Cutc, Cux1, Cxcr5, Cxxc1,
Cyb561d1, Cyb5d2, Cyb5r3, Cyren, Cyria, D16Ertd472e, D330050G23Rik, D5Ertd605e, D930048N14Rik, Dapk2, Dars2, Dbil5, Dbndd1, Dbt, Dcaf11, Dcaf17, Dcaf4, Dclre1b, Dcp1b, Dcxr, Ddb1, Ddit4l, Ddt, Ddx20, Ddx24,
Ddx41, Ddx47, Ddx51, Ddx55, Decr2, Def6, Def8, Cr2, Defb28, Defb29, Defb3, Defb36, Degs1, Dennd10, Dennd1c, Dennd2d, Dennd6b, Det1, Dexi, Dgcr6, Dgkd, Dgkg, Dgkz, Dhrs13, Dhrs4,
Dhx16, Dhx34, Dhx8, Dio1, Dip2b, Dipk1a, Disp2, Dixdc1, Dll1, Dnaaf6, Dnah7b, Dnajc1, Dnajc13, Dnajc14, Dnajc19, Dnlz, Dnm1, Dnm3, Dnmbp, Dock11, Dock2, Dock4, Dock9, Dop1a, Dpagt1,
Dph1, Dph5, Dpp9, Dpy19l4, Dpysl3, Dram2, Drc11, Drd1, Dtd1, Dtwd2, Dusp1, Dusp10, Dusp14, Dusp22, Dusp28, Dusp5, Dusp7, Dut, Dvl1, Dvl3, Dync1li2, E130018N17Rik, E230025N22Rik, E2f5, E330013P04Rik,
Ebf4, Ebi3, Ecd, Echdc2, Ect2l, Edar, Edaradd, Eef1akmt2, Eeig2, Efna2, Ehd1, Ehd2, Ehd3, Eid2b, Eif1ad, Eif1ax, Eif2d, Eif3g, Eif3i, Eif5b, Elac1, Ell2, Elovl1, Elovl5, Elovl6,
Elovl7, Eme2, Enc1, Endov, Eno2, Entpd6, Eogt, Ep300, Ep400, Epb41l4a, Epb41l4b, Epdr1, Epha1, Ephb1, Epn2, Eps8, Erbin, Ercc4, Erfe, Erlin2, Ermp1, Errfi1, Esco1, Esm1, Esr1,
Ess2, Esyt2, Ets1, Etv1, Etv3, Exoc6, Exog, Exosc8, Extl3, Ezr, F2r, F3, F730043M19Rik, Faap100, Fads1, Fads6, Faf2, Fam107b, Fam124b, Fam149b, Fam162a, Fam171a1, Fam171b, Fam174a, Fam199x,
Fam220a, Fam222a, Fam3a, Fam3c, Fam43a, Farp1, Fas, Fbxo3, Fbxo34, Fbxo42, Fbxo47, Fbxo7, Fbxw7, Fcho2, Fdx2, Fdxacb1, Fermt3, Fes, Fgd2, Fgd3, Fgd6, Fgf18, Fgf7, Fggy, Fgl2,
Fhdc1, Fhl3, Fhod1, Fhod3, Firre, Fitm2, Fkbp4, Flii, Flt3l, Flvcr1, Fmc1, Fmnl1, Fmnl3, Fmr1os, Fndc10, Fntb, Fos, Foxa3, Foxk1, Foxo3, Foxo4, Foxred1, Foxred2, Fra10ac1, Frg1,
Frmd6, Frs3, Fuca1, Fuz, Fxyd7, Fyn, Fyttd1, Fzd5, Fzd7, Gaa, Gabrd, Galnt2, Galnt4, Gata3un, Gatad2a, Gbp8, Gcc1, Gclc, Gdi1, Gdpd1, Gdpd2, Gem, Gemin4, Gemin8, Gfer,
Gfi1, Gfod1, Ggct, Ggt7, Gimap1, Gimap3, Gimap7, Gimap8, Gins4, Gja4, Glipr1l1, Glipr2, Glo1, Gltp, Gm10069, Gm10549, Gm10584, Gm10825, Gm11627, Gm12250, Gm12359, Gm13031, Gm13271, Gm13283, Gm13286,
Gm13490, Gm14023, Gm14379, Gm15408, Gm15706, Gm16325, Gm17762, Gm17801, Gm18409, Gm1976, Gm2011, Gm20324, Gm20753, Gm20754, Gm21057, Gm2109, Gm2518, Gm2a, Gm3230, Gm3336, Gm4894, Gm5122, Gm5166, Gm5476, Gm6644,
Gm6938, Gm7854, Gm9920, Gmfb, Gna15, Gngt2, Gnpda1, Gnpda2, Gnptab, Gnptg, Golgb1, Gorasp2, Gosr1, Got1l1, Gpcpd1, Gpha2, Gpi1, Gpm6a, Gpr156, Gpr160, Gpr35, Gpr37, Gpr55, Gramd1b, Gramd2b,
Grb14, Grcc10, Grin1os, Grk5, Grm1, Gsg1, Gstm1, Gtf2h2, Gtf2h5, Gypc, Gys1, H13, H1f9, H2-Aa, H2-DMa, H2-DMb1, H2-DMb2, H2-Eb2, H2-T24, H2ac25, Haspin, Haus8, Hbq1a, Hbq1b, Hcls1,
Hcn3, Hcst, Hdac10, Hebp2, Hectd2, Hemk1, Herpud2, Hexb, Hhex, Hhip, Hif1a, Hint3, Hipk1, Hipk3, Hlx, Hmgb3, Hmox2, Homer3, Hoxc10, Hoxd3os1, Hpgds, Hps1, Hpse, Hs1bp3, Hsd3b7,
Hsfy2, Htr3b, Hvcn1, I730030J21Rik, Idh2, Idua, Ier5, Ifih1, Ifit2, Ift122, Ift38, Ift46, Igbp1, Igf1, Igfbp2, Igsf11, Igsf9, Ikbkg, Il15, Il15ra, Il17ra, Il20ra, Il21r, Il4ra, Il6,
Il6ra, Il6st, Il9r, Imp4, Inca1, Ing5, Ino80dos, Inpp1, Inpp5d, Inpp5e, Insyn2b, Ints11, Ints15, Ip6k3, Ipo9, Iqch, Iqgap1, Iqgap2, Iqsec1, Irak1, Irak2, Irf2bpl, Irf4, Irf9, Irgm2,
Itga10, Itga4, Itga8, Itgav, Itgb3, Itm2b, Itpa, Itpr2, Jak1, Jak2, Jdp2, Kat2b, Katnbl1, Kcnh1, Kcnh4, Kcnj11, Kcnk10, Kcnk13, Kcnk15, Kcnk5, Kctd13, Kctd18, Kctd6, Kctd7, Kdelr1,
Kif23, Kifap3, Klc2, Klhl11, Klhl15, Klhl24, Klk4, Kptn, Kras, Krt8, Krtap31-1, Krtcap2, Ksr2, Kyat3, Kynu, Lacc1, Lamc3, Lbh, Lbr, Lclat1, Lcmt1, Ldlrad4, Lef1, Lemd2, Lgals3bp,
Lhfpl7, Limk2, Lims2, Lin54, Lix1, Lmbrd1, Lmf1, Lmo4, Lmtk2, LOC100503496, Lpar6, Lpcat1, Lpgat1, Lpp, Sap25, Lrig2, Lrmda, Lrrc1, Lrrc32, Lrrc59, Lrrc8a, Lrrc8c, Lrrc8d, Lrwd1, Lsm11,
Lsm4, Lta, Ly6d, Ly6k, Ly75, Ly96, Lyrm9, Lysmd2, Man1a2, Man1b1, Man2a2, Man2b2, Man2c1, Map2k1, Map2k4, Map3k20, Map3k4, Map3k8, Map4, Map4k5, Mapk14, Mapk3, Mapk6, Mapk8, Mapkapk3,
Mapt, Marchf5, Marchf6, Mbd1, Mbd4, Mbnl3, Mc1r, Mc3r, Mc5r, Mcfd2, Mcub, Mdm2, Mdp1, Meaf6, Med11, Med14, Med23, Med27, Med4, Megf10, Meltf, Mesd, Metap1d, Mettl4, Mettl8,
Mfhas1, Mfsd8, Mgat5, Mgat5b, Mgmt, Mical1, Micos13, Mideas, Mien1, Mif4gd, Mindy1, Mink1, Mir1199, Mir148a, Mir187, Mir26b, Mir345, Mir449c, Mir5107, Mir5134, Mir592, Mir718, Mir759, Mirt1, Miso1,
Mix23, Mlf2, Mlst8, Mmaa, Mmgt2, Mnd1, Mob3b, Mogs, Morc1, Morrbid, Mpc1, Mpc2, Mpdu1, Pfn2, Mreg, Mrpl1, Mrpl17, Mrpl33, Mrpl34, Mrpl35, Mrpl37, Mrpl38, Mrpl4, Mrpl44, Mrps16,
Mrps26, Mrps33, Mrps34, Mrps28, Ms4a19, Msantd1, Msi2, Msl1, Msl3l2, Msn, Msrb2, Mt3, Mta2, Mtcl2, Mterf1a, Mterf1b, Mtfp1, Mthfd1l, Mtif3, Mtmr10, Mtnr1a, Mtres1, Mttp, Mtx2, Mus81,
Mvb12b, Myh11, Myh9, Mylip, Mynn, Myo1c, Myo1d, Myo5a, Myrf, N4bp2l2, N4bp3, Naa16, Naa20, Naa60, Naaa, Nabp2, Nae1, Naip5, Naip7, Nanos1, Napsa, Nat8f4, Nat9, Natd1, Nbn,
Nceh1, Ncf1, Ncf4, Nck2, Nckipsd, Ncoa2, Ndfip1, Ndst1, Ndufa12, Ndufa6, Ndufab1, Ndufaf6, Ndufb7, Ndufc1, Ndufs8, Ndufv1, Necab2, Necap1, Nedd4l, Nedd9, Nek3, Nelfe, Neu1, Nfatc2, Nrf1,
Nfe2l2, Nfkbiz, Nfs1, Ngly1, Nhlrc1, Nifk, Nin, Nipal3, Nipsnap2, Nkrf, Nle1, Nlrc4, Nlrp1b, Nlrx1, Nme1, Nme3, Nme6, Nob1, Noc4l, Nol7, Nop10, Notch1, Notch2, Noxo1, Npepl1,
Npepps, Cnp, Nppc, Nqo2, Nr2c2ap, Nr3c1, Tec, Nrep, Nrros, Nrxn1, Nsfl1c, Nsg2, Nsmce3, Nsmf, Nsun6, Ntan1, Ntn5, Ntng2, Nudt17, Nup160, Nup62cl, Nxn, Nxph3, Ociad1, Ogfod2, Olfml2a,
Olfml3, Oma1, Or10ab4, Or10q1b, Or52n4, Or55b10, Osbpl3, Osbpl6, Osbpl8, Osgepl1, Osgin2, Otos, Otulinl, Ovca2, Oxct1, P2rx1, P2rx4, P2rx6, P2ry13, P2ry2, P4ha3, Pacsin1, Pafah1b3, Pafah2, Pagr1a,
Palm, Pals2, Pamr1, Pank2, Paqr3, Parl, Parm1, Parp1, Pbld2, Pbx3, Pcca, Pcdha10, Pcdha11, Pcdha12, Pcdha2, Pcdha3, Pcdha5, Pcdha6, Pcdha7, Pcdha9, Pcdhb10, Pcdhb11, Pcdhb12, Pcdhb13, Pcdhb14,
Pcdhb15, Pcdhb16, Pcdhb17, Pcdhb18, Pcdhb19, Pcdhb2, Pcdhb20, Pcdhb21, Pcdhb22, Pcdhb3, Pcdhb4, Pcdhb5, Pcdhb6, Pcdhb7, Pcdhb8, Pcdhb9, Pcdhga1, Pcdhga11, Pcdhga2, Pcdhga3, Pcdhga4, Pcdhga6, Pcdhga8, Pcdhga9, Pcdhgb2,
Pcdhgb4, Pcdhgb5, Pcdhgb6, Pcdhgb7, Pcdhgb8, Pced1b, Pcid2, Pcmtd2, Pcnx1, Pcp4, Pcsk7, Pde1c, Pde3b, Pdgfa, Pdgfc, Pdgfd, Pdgfrl, Pdia3, Pdlim7, Pdrg1, Pds5b, Pdzd9, Pear1, Peg12, Peg13,
Peli1, Perm1, Pex11b, Pex2, Pex3, Pex39, Pgam5, Pgbd1, Pgghg, Phc3, Phf1, Phf11d, Phgdh, Phkg1, Phldb2, Phlpp2, Phtf2, Picalm, Pidd1, Pigc, Pigo, Pigw, Pik3c2b, Pik3cb, Pik3ip1,
Pik3r1, Pik3r5, Pik3r6, Pim1, Pink1, Pip4k2a, Pip5k1b, Pip5k1c, Pisd, Pisd-ps1, Pisd-ps3, Pithd1, Pkd1l2, Pkm, Pak1, Pknox2, Plaat3, Plcd3, Plcl1, Plcl2, Plcxd1, Pld2, Pld4, Plekha8, Plekhf2,
Plekhm3, Plpp1, Plpp5, Plpp6, Plscr5, Plxna1, Pmepa1, Pmpcb, Pnisr, Pnkd, Pnpla3, Pnpla8, Pofut1, Pold1, Polg2, Polm, Polr1f, Polr3e, Polr3k, Pomk, Pon2, Pop5, Pot1b, Pou2af1, Pou2f1,
Pou2f3, Pou5f2, Ppa2, Ppard, Ppargc1b, Ppif, Ppm1f, Ppm1h, Ppp1ca, Ppp1r7, Ppp2cb, Ppp3cc, Prdm1, Prelid3a, Prep, Prkaa1, Prkaa2, Prkab1, Prkag3, Prkca, Prkcq, Pkd1, Prmt2ip, Prmt3, Prorsd1,
Prpf40b, Prr14, Prr5, Prrc2c, Prrg4, Prss41, Prss48, Prxl2c, Psg16, Psma6, Psmb10, Psmc4, Psmd11, Psmd8, Psme1, Pstpip2, Ptafr, Ptch2, Pter, Ptgr3, Ptgs2, Ptgs2os, Pthlh, Ptp4a2, Ptpn20,
Ptpn22, Ptpn6, Ptpn7, Ptpn9, Ptprj, Ptpru, Ptprv, Pts, Pxk, Pxn, Pxylp1, Pycr1, Pyurf, Qtgal, R3hcc1, Rab10os, Rab12, Rab32, Rab33b, Rab5if, Rabggta, Rac2, Radil, Rae1, Rai1,
Ralgps2, Ramp3, Ranbp9, Rapgef1, Raph1, Rars1, Rasa3, Rasal3, Rasgef1b, Rasl2-9, Rassf2, Rbm17, Rbm38, Rbm43, Rbm45, Rbm48, Rbpjl, Rcan3, Rcbtb1, Rcc1, Rcc2, Rcsd1, Rdh10, Rdx, Reep2,
Reep3, Rel, Rell1, Relt, Renbp, Resf1, Retreg1, Retreg2, Retreg3, Rfc2, Rfc3, Rfc4, Rfc5, Rffl, Rflnb, Rftn1, Rgcc, Rgs14, Rgs2, Rgs20, Rgs9, Rhot2, Rhou, Rin3, Riok1,
Rmdn2, Rmdn3, Rmnd5a, Rnasel, Rnd3, Rnf103, Rnf14, Rnf150, Rnf166, Rnf183, Rnf215, Rnf216, Rnf43, Rnft1, Rnls, Romo1, Ror2, Ror1, Rpa1, Rpgr, Rpl10a, Rpl11, Rpl27, Rpl36, Rpp14, Rprm,
Rps6ka5, Rpusd2, Rras2, Rrbp1, Rreb1, Rrp1, Rrp36, Rrs1, Rsad1, Rsbn1, Rsf1, Rsph3b, Rtca, Rtn4, Rufy2, Rufy4, Runx2, Ruvbl2, Rwdd3, S100a1, S100a13, S100a6, S1pr1, Saal1, Samd9l,
Sapcd1, Sash3, Sat1, Sbk2, Scaf11, Scaf8, Scai, Scap, Scara5, Scarb2, Scg2, Scgn, Scmh1, Scn3a, Scn5a, Scnn1g, Sco2, Scpep1, Scrn2, Sdc4, Sdhaf3, Sec24b, Sec62, Selenom, Selplg,
Sema3f, Sema3g, Serac1, Serhl, Serinc3, Serinc5, Serpinb6b, Serpinb9, Serpine2, Setbp1, Setd3, Setd7, Setdb2, Aig1, Sf3a3, Sfn, Sft2d2, Sfxn3, Sh3bgrl3, Sh3bp2, Sh3bp5, Sh3gl1, Sh3kbp1, Sh3rf1, Shb,
Shisa2, Siah2, Sike1, Sirpa, Sirt1, Skic2, Slain1, Slain2, Slamf6, Slc12a2, Slc13a5, Slc16a1, Slc16a2, Slc19a1, Slc20a1, Slc22a23, Slc25a22, Slc25a37, Slc25a38, Slc25a42, Slc29a3, Slc2a1, Slc30a5, Slc33a2, Slc35e4,
Slc36a1, Slc37a1, Slc37a2, Slc38a12, Slc38a6, Slc39a8, Slc46a3, Slc48a1, Slc4a8, Slc52a3, Slc5a11, Slc60a2-ps2, Slc6a6, Slc7a1, Slc9a5, Slc9a7, Slf1, Slfn10, Slfn2, Slfn8, Slx1b, Smad3, Smad7, Smap2, Smarcc2,
Smchd1, Smim1, Smim15, Smim20, Smim8, Smpdl3b, Smyd4, Snai2, Snai3, Snapc5, Sncb, Snhg15, Snhg17, Snhg18, Snhg26, Snhg5, Snn, Snora17, Snrnp25, Snrpe, Snx11, Snx18, Snx33, Soat1, Socs3,
Sorcs2, Sorl1, Spag1, Spag6, Spart, Spata3, Spata33, Spata6l, Spef2, Spice1, Spin1, Spns1, Spsb1, Srd5a3, Srf, Srgap3, Srp9, Srpk3, Ssh2, Ssna1, St3gal5, St6gal1, St6galnac3, St6galnac5, Stag2,
Stam2, Stambpl1, Stard3nl, Stat2, Stat3, Stk10, Stk38l, Stk4, Stk40, Stmp1, Stoml1, Stox1, Stpg1, Stx11, STXBP3A, Suco, Suds3, Sufu, Swap70, Sycp2, Syk, Syn1, Syn3, Syngr1, Synj2,
Sys1, Sytl1, T2, Tada2b, Taf10, Taf1c, Tafa2, Tafa3, Tal2, Tamm41, Tap2, Tars3, Tbc1d1, Tbc1d10a, Tbc1d2, Tbc1d4, Tbc1d9, Tbl1xr1, Tbx3os2, Tcam1, Tcea2, Me1, Tcf12, Tchp, Tcirg1, Tekt5,
Tesk1, Tesk2, Tet3, Tex48, Tfap4, Tfcp2l1, Tfdp2, Tfeb, Tgfbr2, Tgfbr3, Tgm2, Thoc1, Thra, Thrb, Thumpd2, Tiam2, Tigd2, Timcc, Timp2, Tinf2, Tlr6, Tlr9, Tmed4, Tmem101, Tmem106c,
Tmem120a, Tmem134, Tmem147, Tmem14a, Tmem17, Tmem170, Tmem179b, Tmem191, Tmem201, Tmem220, Tmem221, Tmem234, Tmem243, Tmem250, Tmem267, Tmem268, Tmem273, Tmem41a, Tmem42, Tmem44, Tmem59, Tmem60, Tmem82, Tmem86a, Tmem87b,
Tmod2, Tmod4, Tnf, Tnfaip8l1, Tnfrsf11a, Tnfrsf18, Tnfrsf21, Tnfrsf8, Tnfsf14, Tnfsf9, Tnni2, Tnr, Tnrc6c, Tns3, Tob1, Tonsl, Topaz1, Tor2a, Tpcn2, Tph2, Tpr, Tpst2, Tpte, Traf1, Traf3,
Traf4, Traf5, Tram1, Trappc5, Trav3-3, Trex1, Trim14, Trim24, Trim25, Trim30a, Trim30d, Trim34a, Trim69, Trim7, Trim9, Trip10, Trmt10a, Trmt5, Trmu, Trnt1, Trp53cor1, Trp53i11, Trp53inp1, Trp53tg5, Trp63,
Trpa1, Trpc4ap, Tsfm, Tspan1, Tspan2os, Tspan32, Tspan5, Tspan6, Tsr2, Tsr3, Tstd3, Ttc14, Ttc7, Ttc7b, Ttll13, Ttll2, Ttll4, Ttll6, Ttpal, Tubb2a, Tubg1, Tubg2, Tubgcp6, Twf2, Twsg1,
Txlnb, Tyms, Tyw3, Uap1, Ubald1, Ube2d-ps, Ube2d1, Ube2e3, Ube2i, Ube3d, Ublcp1, Ubqln4, Ubtd2, Ufl1, Uhrf1, Uimc1, Ulk3, Unc119, Unc45a, Uqcc2, Uqcc5, Uqcrc1, Urgcp, Usb1, Usp2,
Usp20, Usp27x, Usp42, Usp46, Usp47, Usp9x, Uspl1, Utp25, Utp3, Utp6, Uty, Vamp8, Vash1, Vav1, Vcf2, Vcl, Vcpkmt, Vegfa, Vgll4, Vps18, Vps35l, Vps36, Vps37d, Vps4a, Vsig10,
Vsir, Vta1, Vwa8, Wbscr25, Wdfy4, Wdhd1, Wdr18, Wdr41, Wdr81, Wfdc10, Wnt1, Wnt11, Wrap53, Wwtr1, Xkr8, Xrcc3, Xrcc6, Xtbd1, Xylb, Ydjc, Ythdf2, Ywhag, Zbtb14, Zbtb33, Zbtb45,
Zc3h15, Zc3h7a, Zcchc2, Zcwpw1, Zdhhc1, Zdhhc18, Zdhhc2, Zdhhc9, Zeb2os, Zfhx3, Zfp148, Zfp160, Zfp202, Zfp219, Zfp229, Zfp263, Zfp277, Zfp282, Zfp3, Zfp319, Zfp341, Zfp397, Zfp398, Zfp41, Zfp420,
Zfp422, Zfp438, Zfp51, Zfp52, Zfp526, Zfp54, Zfp560, Zfp563, Zfp592, Zfp595, Zfp619, Zfp637, Zfp638, Zfp639, Zfp64, Zfp677, Zfp68, Zfp706, Zfp729a, Zfp738, Zfp740, Zfp759, Zfp763, Zfp764, Zfp773,
Zfp783, Zfp786, Zfp788, Zfp809, Zfp81, Zfp84, Zfp846, Zfp862-ps, Zfp868, Zfp882, Zfp90, Zfp953, Zfp954, Zfp994, Zhx1, Zkscan8, Zmiz1, Zmym2, Zng1, Znrf2, Zswim2
